# PMC3217937-1756-0500-4-471-S1.XLS-Gene Set-P53 Targets TP53

Organism: Homo sapiens
Source: Enrichr library Rummagene transcription factors
Set type: gene sets mined from supplementary tables of open-access papers
Resource: https://rummagene.com/

Genes (39):
BTG2 CCNG1 CDKN1A CGNL1 CLCA2 CPA4 DEF6 EXTL1 FLRT3 FMO5 GABRA4 GATM GJB2 GSTA1 GSTA2 GSTA3 GSTA5 HSD3B1 HSD3B2 IDO1 INPP5D KCNB1 KRT14 LEP MDM2
MYB MYH11 PLK4 PLXDC1 RAB39B SFRP1 SLC6A15 SPARCL1 THSD4 TP53 TRIM63 TULP1 VEGFD ZMAT3

Study: PMC3217937
